Organism: Homo sapiens
Source: DisGeNET, all sources
Class: Disease or Syndrome

Score 0.3 or more (5):
TNF, CXCL8, CCL5, STS, SULT1E1

Score below 0.1, mostly text-mined (128):
DDC, CSF3, ALB, CCL2, TLR4, IL22, PNPLA3, ACTB, BRCA1, FOXO1, IL1A, CXCR2, IL17A, ITGB2, PIK3CA, PIK3CB, PIK3CD, PIK3CG, CCL4, SYK, SIRT1, ACKR3, AGA, APOA1, ATF3,
CAV1, CD14, CD69, CD74, CDK1, CDKN2B, CSF3R, CYP7A1, DNMT1, DNMT3B, ECE1, GAPDH, GC, GCG, GTF2H1, HGF, HLA-B, HNF4A, ICAM1, IFNA1, IFNA13, IL1B, IL1RN, IL6, IL10,
IRF3, IRF7, ITPR3, EPCAM, MIF, MIP, MMP7, MT-CO2, MYC, MYD88, NAIP, GNE, PMCH, PPARG, PRNP, PTX3, RELA, S100A4, CCL3, CXCL11, TRA2B, SMPD1, SPP1, SYT1, ADAM17,
TCF4, TGFB1, TLR2, TLR3, TNFRSF1A, TP53, UCP2, CXCR4, TFEB, IL18R1, SQSTM1, CCL4L2, FGF19, EBI3, UBD, MRPL28, KHDRBS1, SUB1, NUP62, SLC17A5, NXT1, DCTN4, TLR7, TNFRSF12A, UFC1,
SIRT6, UFM1, TLR9, CIDEC, GORASP1, WNK1, GSDMD, NOSTRIN, TRIM69, TICAM1, HCAR2, CCL4L1, UFSP1, MIRLET7B, MIR132, MIR141, MIR148A, MIR182, MIR192, MIR21, MIR29C, MIR30E, MIR34A, MIR483, POTEF,
LINC01093, MTCO2P12, H3P9

Disease: Hepatitis, Alcoholic
UMLS: C0019187
